Organism: Mus musculus
Source: TFLink, small- and large-scale evidence (part 3 of 4)

Targets, continued:
Mfsd6, Mfsd6l, Mfsd8, Mga, Mgarp, Mgat1, Mgat2, Mgat3, Mgat4a, Mgat4b, Mgat4d, Mgat4e, Mgat5, Mgat5b, Mgll, Mgme1, Mgmt, Mgp, Mgst1, Mgst2, Mgst3, Mia2, Mia3, Mib1, Mib2,
Mical1, Mical2, Micall1, Micall2, Micos10, Micu1, Micu2, Mid1, Mid1ip1, Mid2, Mideas, Mief1, Mief2, Mien1, Mier1, Mier2, Mier3, Mif, Mif4gd, Miga1, Miga2, Mims1, Mims2, Mindy1, Mindy2,
Mindy3, Mindy4, Minpp1, Mios, Miox, Mipep, Mipol1, Mis18a, Mis18bp1, Misfa, Misp, Misp3, Mitd1, Mitf, Mix23, Mixl1, Mkks, Mkln1, Mknk1, Mknk2, Mkrn1, Mkx, Mlec, Mlf1, Mlf2,
Mlh1, Mlh3, Mlip, Mlkl, Mllt1, Mllt10, Mllt11, Mllt3, Mlph, Mlxip, Mlxipl, Mlycd, Mmaa, Mmab, Mmachc, Mmadhc, Mmd, Mmd2, Mme, Mmel1, Mmgt2, Mmp11, Mmp16, Mmp17, Mmp2,
Mmp21, Mmp23, Mmp24, Mmp25, Mmp28, Mmp7, Mmp9, Mmrn2, Mms19, Mms22l, Mn1, Mnat1, Mnd1, Mnmip1, Mns1, Mnt, Mnx1, Moap1, Mob1a, Mob1b, Mob2, Mob3a, Mob3b, Mob3c, Mob4,
Mobp, Mocos, Mocs1, Mocs2, Mocs3, Mogat2, Mogs, Mok, Mon1a, Mon2, Morc1, Morc2a, Morc2b, Morc3, Morc4, Morf4l2, Morn1, Morn2, Morn3, Morn5, Mosmo, Mospd2, Mospd3, Mov10l1, Moxd1,
Mpc1, Mpc2, Mpdu1, Mpdz, Mpg, Mphosph10, Mphosph6, Mphosph9, Mpi, Mpl, Mplkip, Mpnd, Mpp1, Mpp2, Mpp3, Mpp4, Mpp7, Mppe1, Mpped1, Mpped2, Mprip, Mpst, Mpv17, Mpv17l, Mpv17l2,
Mpz, Mpzl1, Mpzl2, Mpzl3, Mrap, Mrap2, Mras, Mrc2, Mreg, Mrfap1, Mrgbp, Mrgpre, Mrgprf, Mri1, Mrm1, Mrm2, Mrm3, Mrnip, Mro, Mroh1, Mroh2a, Mroh5, Mroh6, Mroh7, Mrpl1,
Mrpl10, Mrpl11, Mrpl12, Mrpl13, Mrpl14, Mrpl15, Mrpl16, Mrpl19, Mrpl20, Mrpl21, Mrpl28, Mrpl30, Mrpl33, Mrpl35, Mrpl37, Mrpl38, Mrpl39, Mrpl4, Mrpl41, Mrpl44, Mrpl45, Mrpl48, Mrpl50, Mrpl51, Mrpl52,
Mrpl53, Mrpl54, Mrpl55, Mrpl57, Mrpl58, Mrpl9, Mrps10, Mrps12, Mrps14, Mrps15, Mrps16, Mrps17, Mrps18a, Mrps18c, Mrps2, Mrps21, Mrps22, Mrps24, Mrps26, Mrps27, Mrps28, Mrps30, Mrps33, Mrps35, Mrps5,
Mrps9, Mrrf, Mrs2, Mrtfa, Mrtfb, Mrto4, Ms4a10, Ms4a13, Ms4a19, Ms4a20, Ms4a4b, Ms4a4d, Ms4a6d, Msantd2, Msantd3, Msc, Msh2, Msh3, Msh4, Msh6, Msi1, Msl1, Msl2, Msl3, Msmo1,
Msn, Msrb2, Msrb3, Mst1r, Msto1, Msx3, Mt1, Mt2, Mt3, Mt4, Mta3, Mtap, Mtarc1, Mtarc2, Mtbp, Mtch1, Mtch2, Mtcl1, Mtcl2, Mtcl3, Mtcp1, Mtdh, Mterf2, Mterf3, Mterf4,
Mtf1, Mtf2, Mtfmt, Mtfp1, Mtfr1, Mtfr1l, Mtfr2, Mtg1, Mtg2, Mthfd1, Mthfd1l, Mthfd2l, Mthfsd, Mtif2, Mtif3, Mtln, Mtm1, Mtmr1, Mtmr10, Mtmr11, Mtmr12, Mtmr14, Mtmr3, Mtmr7, Mtmr9,
Mtnap1, Mtnr1a, Mtnr1b, Mtpap, Mtr, Mtres1, Mtrex, Mtrr, Mtss1, Mtss2, Mttp, Mturn, Mtus1, Mtus2, Mtx1, Mtx3, Muc1, Muc2, Muc20, Muc4, Muc6, Mul1, Mus81, Mutyh, Mvb12a,
Mvb12b, Mvd, Mvk, Mx1, Mx2, Mxd1, Mxd3, Mxd4, Mxi1, Mxra8, Myadml2, Myb, Mybbp1a, Mybl2, Mybpc1, Mybpc2, Mybphl, Myc, Mycbp, Mycbp2, Mycbpap, Mycl, Mycn, Myd88, Mydgf,
Myef2, Myf5, Myg1, Myh10, Myh11, Myh13, Myh14, Myh4, Myh6, Myh7b, Myh9, Myl10, Myl12b, Myl2, Myl3, Myl4, Myl6b, Myl9, Mylip, Mylk, Mymk, Mymx, Mynn, Myo10, Myo15a,
Myo15b, Myo16, Myo18a, Myo18b, Myo19, Myo1a, Myo1b, Myo1c, Myo1d, Myo1e, Myo1f, Myo1g, Myo1h, Myo3a, Myo3b, Myo5a, Myo5b, Myo5c, Myo6, Myo7a, Myo7b, Myo9b, Myoc, Myocd, Myog,
Myom1, Myom3, Myorg, Myoz1, Myoz3, Mypn, Myrf, Myrip, Mysm1, Myt1, Myt1l, Myzap, Mzf1, Mzt1, Mzt2, N4bp1, N4bp2, N4bp2l1, N4bp2l2, N4bp3, Naa10, Naa15, Naa16, Naa20, Naa25,
Naa30, Naa35, Naa38, Naa40, Naa60, Naaa, Naalad2, Nab1, Nab2, Nabp1, Nabp2, Naca, Nacad, Nacc1, Nacc2, Nadk, Nadsyn1, Nae1, Naf1, Naga, Nagk, Naglu, Nagpa, Nags, Nalcn,
Nalf1, Nalf2, Nampt, Nanog, Nanos1, Nanp, Nans, Nap1l1, Nap1l2, Nap1l4, Nap1l5, Napa, Napepld, Napg, Napsa, Nars1, Nars2, Nat10, Nat3, Nat8f1, Nat8f4, Nat8l, Nat9, Natd1, Nav1,
Nav2, Nav3, Naxd, Naxe, Nbas, Nbdy, Nbea, Nbeal1, Nbeal2, Nbl1, Nbn, Nbr1, Ncald, Ncam1, Ncam2, Ncan, Ncapd2, Ncapg, Ncaph, Ncaph2, Ncbp1, Ncbp2, Ncbp2as2, Ncdn, Nceh1,
Ncf1, Ncf2, Ncf4, Nck1, Nck2, Nckap1, Nckap5, Nckap5l, Ncln, Ncmap, Ncoa1, Ncoa2, Ncoa4, Ncoa5, Ncoa6, Ncoa7, Ncor2, Ncs1, Ncstn, Ndc1, Nde1, Ndel1, Ndfip1, Ndfip2, Ndor1,
Ndrg1, Ndrg3, Ndrg4, Ndst1, Ndst3, Ndufa1, Ndufa10, Ndufa11, Ndufa12, Ndufa13, Ndufa3, Ndufa5, Ndufa6, Ndufab1, Ndufaf1, Ndufaf2, Ndufaf3, Ndufaf5, Ndufaf7, Ndufaf8, Ndufb11b, Ndufb2, Ndufb3, Ndufb4, Ndufb5,
Ndufb6, Ndufb8, Ndufb9, Ndufc1, Ndufc2, Ndufs2, Ndufs3, Ndufs5, Ndufs6, Ndufs7, Ndufs8, Ndufv1, Ndufv3, Neb, Nebl, Necab1, Necab2, Necab3, Necap1, Necap2, Nectin1, Nectin2, Nectin3, Nedd4, Nedd4l,
Nedd8, Nedd9, Nefl, Nefm, Negr1, Neil1, Neil2, Neil3, Nek1, Nek11, Nek2, Nek3, Nek4, Nek5, Nek6, Nek7, Nek8, Nek9, Nelfa, Nelfb, Nelfcd, Nell2, Nemf, Nemp1, Nemp2,
Nenf, Net1, Neto1, Neu2, Neu3, Neurl1a, Neurl1b, Neurl3, Neurod1, Neurod4, Neurog3, Nexmif, Nexn, Nf1, Nf2, Nfam1, Nfasc, Nfat5, Nfatc2, Nfatc2ip, Nfatc3, Nfe2l1, Nfe2l3, Nfia, Nfib,
Nfic, Nfil3, Nfix, Nfkb1, Nfkb2, Nfkbia, Nfkbib, Nfkbid, Nfkbiz, Nfrkb, Nfs1, Nfu1, Nfx1, Nfxl1, Nfya, Nfyb, Nfyc, Ngb, Ngdn, Ngef, Ngf, Ngly1, Nhlrc1, Nhlrc3, Nhs,
Nhsl1, Niban1, Niban2, Niban3, Nicn1, Nicol1, Nid1, Nid2, Nif3l1, Nifk, Nim1k, Nin, Ninj1, Ninj2, Ninl, Nipa2, Nipal1, Nipal2, Nipal3, Nipsnap1, Nipsnap2, Nipsnap3a, Nipsnap3b, Nisch, Nit1,
Nit2, Nkain1, Nkain4, Nkapd1, Nkapl, Nkd1, Nkd2, Nkg7, Nkiras1, Nkiras2, Nkpd1, Nkrf, Nktr, Nkx1-2, Nkx2-1, Nkx2-2, Nkx2-3, Nkx2-5, Nkx2-6, Nkx2-9, Nkx3-1, Nkx6-1, Nle1, Nlgn1, Nlgn2,
Nlgn3, Nlk, Nln, Nlrc3, Nlrc5, Nlrp6, Nlrx1, Nmbr, Nmd3, Nme1, Nme2, Nme3, Nme4, Nme5, Nme8, Nmi, Nmnat1, Nmnat2, Nmnat3, Nmral1, Nmrk1, Nmrk2, Nmt1, Nmt2, Nmu,
Nmur2, Nnat, Nnmt, Nnt, Noa1, Noazfp, Nob1, Nobox, Noc2l, Noc3l, Noc4l, Nod1, Nod2, Nol10, Nol12, Nol3, Nol4, Nol4l, Nol6, Nol7, Nol9, Nomo1, Nono, Nop10, Nop14,
Nop2, Nop53, Nop58, Nos1ap, Nos2, Nos3, Nosip, Notch1, Noto, Notum, Nova1, Nova2, Nox4, Noxa1, Noxo1, Npas1, Npas2, Npas4, Npc1, Npc1l1, Npc2, Npcd, Npdc1, Npepl1, Npepps,
Npffr1, Npffr2, Nphp1, Nphp3, Nphp4, Nphs1, Nphs2, Npl, Nploc4, Npm1, Npnt, Nppc, Npr1, Npr2, Nprl3, Npsr1, Nptxr, Npy1r, Npy2r, Npy4r, Npy5r, Nqo1, Nr0b1, Nr0b2, Nr1d2,
Nr1h2, Nr1h3, Nr1h4, Nr2c1, Nr2c2, Nr2c2ap, Nr2e1, Nr2e3, Nr2f1, Nr2f2, Nr2f6, Nr3c2, Nr4a2, Nr4a3, Nr5a1, Nr5a2, Nr6a1, Nradd, Nrap, Nrarp, Nras, Nrbp1, Nrbp2, Nrdc, Nrde2,
Nrep, Nrf1, Nrg1, Nrg2, Nrg3, Nrg4, Nrgn, Nrip1, Nrk, Nrn1, Nrn1l, Nrp1, Nrp2, Nrros, Nrsn1, Nrsn2, Nrxn1, Nrxn2, Nrxn3, Nsa2, Nsd1, Nsd2, Nsd3, Nsdhl, Nsf,
Nsfl1c, Nsg1, Nsg2, Nsl1, Nsmaf, Nsmce1, Nsmce2, Nsmce3, Nsmce4a, Nsmf, Nsrp1, Nsun2, Nsun3, Nsun4, Nsun5, Nsun6, Nsun7, Nt5c, Nt5c2, Nt5c3, Nt5c3b, Nt5dc1, Nt5dc3, Nt5el, Nt5m,
Ntan1, Ntaq1, Ntf3, Nthl1, Ntm, Ntmt1, Ntmt2, Ntn1, Ntn3, Ntn4, Ntn5, Ntng1, Ntpcr, Ntrk1, Ntrk2, Ntrk3, Ntsr1, Nuak2, Nub1, Nubp1, Nubpl, Nucb1, Nucb2, Nucks1, Nucleolin,
Nudc, Nudcd1, Nudcd2, Nudcd3, Nudt1, Nudt12, Nudt16, Nudt16l1, Nudt17, Nudt19, Nudt2, Nudt21, Nudt22, Nudt4, Nudt5, Nudt7, Nudt8, Nudt9, Nuf2, Nufip1, Nufip2, Numa1, Numb, Numbl, Nup133,
Nup153, Nup188, Nup205, Nup210, Nup210l, Nup214, Nup35, Nup37, Nup42, Nup43, Nup50, Nup54, Nup85, Nup93, Nupr1, Nupr2, Nus1, Nusap1, Nutf2, Nwd1, Nwd2, Nxf1, Nxf2, Nxn, Nxnl2,
Nxpe3, Nxph1, Nxph2, Nxph3, Nxph4, Nxt2, Nyap1, Nynrin, Oacyl, Oaf, Oard1, Oas1b, Oas1c, Oas1f, Oas2, Oas3, Oasl1, Oasl2, Oat, Oaz1, Oaz2, Obi1, Obscn, Obsl1, Oc90,
Oca2, Ocel1, Ociad1, Ociad2, Ocln, Ocrl, Ocstamp, Odad1, Odad2, Odad3, Odad4, Odc1, Odf2, Odf2l, Odr4, Ofd1, Ogdh, Ogdhl, Ogfod1, Ogfod2, Ogfod3, Ogfr, Ogfrl1, Ogg1, Olfm1,
Olfm3, Olfm4, Olfml1, Olfml2b, Olig1, Olig2, Oma1, Omg, Omp, Onecut1, Onecut3, Opa1, Opcml, Ophn1, Oplah, Oprd1, Oprl1, Oprm1, Optc, Optn, Or1ab2, Or1x2, Or2c1, Or4c119, Or52m2,
Or52n4, Or6b3, Or6d12, Or9s13, Or9s15, Orai1, Orai3, Orc1, Orc2, Orc4, Orc5, Orm1, Ormdl2, Ormdl3, Osbp, Osbp2, Osbpl10, Osbpl11, Osbpl1a, Osbpl2, Osbpl3, Osbpl5, Osbpl6, Osbpl7, Osbpl8,
Osbpl9, Oscp1, Oser1, Osgepl1, Osgin2, Osm, Osmr, Osr1, Osr2, Ost4, Ostf1, Ostm1, Otoa, Otof, Otog, Otop1, Otop3, Otos, Otp, Otub1, Otub2, Otud1, Otud3, Otud4, Otud5,
Otud6b, Otud7a, Otulin, Otulinl, Otx1, Ovol1, Oxa1l, Oxct2a, Oxct2b, Oxld1, Oxnad1, Oxr1, Oxsm, Oxsr1, Oxtr, P2rx2, P2rx3, P2rx4, P2rx6, P2rx7, P2ry1, P2ry14, P2ry2, P2ry6, P3h1,
P3h2, P3h3, P3h4, P3r3urf, P4ha1, P4ha2, P4ha3, P4hb, P4htm, Pa2g4, Pabir1, Pabir2, Pabpc1l, Pabpc2, Pabpc4, Pabpc4l, Pabpc5, Pabpn1, Pacrg, Pacrgl, Pacs1, Pacs2, Pacsin2, Pacsin3, Paf1,
Pafah1b1, Pafah1b2, Pafah1b3, Pafah2, Pag1, Pagr1a, Pah, Paics, Paip1, Paip2, Paip2b, Pak1, Pak1ip1, Pak2, Pak3, Pak4, Pak6, Pakap, Palb2, Pald1, Palld, Palm, Palm3, Palmd, Pals2,
Pam, Pam16, Pamr1, Pan2, Pan3, Pank1, Pank2, Pank3, Pank4, Panx1, Panx2, Panx3, Paox, Papln, Papola, Papolb, Papolg, Pappa2, Papss1, Paqr3, Paqr4, Paqr5, Paqr6, Paqr7, Paqr9,
Pard3, Pard3b, Pard6b, Parg, Parl, Parp10, Parp11, Parp12, Parp14, Parp3, Parp4, Parp6, Parp8, Parp9, Parpbp, Pars2, Parva, Parvb, Parvg, Pasd1, Pask, Pate2, Patj, Patl1, Patl2,
Patz1, Pawr, Pax1, Pax2, Pax3, Pax5, Pax6, Pax8, Pax9, Paxbp1, Paxip1, Paxx, Pbdc1, Pbk, Pbld1, Pbld2, Pbp2, Pbrm1, Pbx1, Pbx3, Pbx4, Pbxip1, Pcbd1, Pcbd2, Pcbp1,
Pcbp2, Pcbp3, Pcbp4, Pcca, Pccb, Pcdh1, Pcdh10, Pcdh15, Pcdh17, Pcdh18, Pcdh19, Pcdh7, Pcdh8, Pcdh9, Pcdha11, Pcdha4b, Pcdhac1, Pcdhac2, Pcdhga4, Pcdhga9, Pcdhgb1, Pcdhgb2, Pcdhgb5, Pcdhgc3, Pcdhgc4,
Pced1a, Pced1b, Pcf11, Pcgf1, Pcgf3, Pcgf5, Pcgf6, Pcid2, Pcif1, Pck2, Pclaf, Pcmt1, Pcmtd1, Pcna, Pcnp, Pcnt, Pcnx2, Pcnx4, Pcolce, Pcolce2, Pcp4, Pcsk1, Pcsk2, Pcsk4, Pcsk5,
Pcsk6, Pcsk7, Pcsk9, Pctp, Pcx, Pcyox1, Pcyox1l, Pcyt1a, Pcyt1b, Pcyt2, Pdcd1, Pdcd11, Pdcd2, Pdcd2l, Pdcd4, Pdcd5, Pdcd6, Pdcd7, Pdcl2, Pdcl3, Pde10a, Pde11a, Pde1a, Pde1b, Pde1c,
Pde3b, Pde4a, Pde4b, Pde4c, Pde4d, Pde4dip, Pde5a, Pde6b, Pde6d, Pde7a, Pde7b, Pde8a, Pde8b, Pde9a, Pdf, Pdgfa, Pdgfb, Pdgfc, Pdgfd, Pdgfra, Pdgfrb, Pdha1, Pdhb, Pdia2, Pdia3,
Pdia5, Pdia6, Pdik1l, Pdk1, Pdk2, Pdk3, Pdk4, Pdlim1, Pdlim2, Pdlim3, Pdlim4, Pdlim5, Pdlim7, Pdp1, Pdpk1, Pdpr, Pdrg1, Pds5a, Pdss1, Pdxdc1, Pdxk, Pdxp, Pdyn, Pdzd11, Pdzd2,
Pdzd4, Pdzd7, Pdzd8, Pdzd9, Pdzk1, Pdzk1ip1, Pdzrn3, Pdzrn4, Peak1, Pear1, Pecam1, Pecr, Peds1, Peg10, Peg12, Peg3, Peli1, Pelo, Pemt, Penk, Pepd, Per1, Per2, Perp, Pes1,
Pet100, Pet117, Pex1, Pex10, Pex11b, Pex11g, Pex12, Pex13, Pex16, Pex19, Pex26, Pex3, Pex5, Pex5l, Pex6, Pex7, Pfas, Pfdn1, Pfdn2, Pfdn4, Pfdn5, Pfkfb1, Pfkfb2, Pfkfb3, Pfkfb4,
Pfkl, Pfkm, Pfkp, Pfn2, Pfn4, Pgam1, Pgam5, Pgap1, Pgap2, Pgap3, Pgap4, Pgap6, Pgbd1, Pgbd5, Pgc, Pgf, Pgghg, Pgk1, Pgls, Pglyrp1, Pglyrp2, Pgm2l1, Pgm3, Pgm5, Pgp,
Pgpep1, Pgpep1l, Pgr, Pgr15l, Pgrmc1, Pgrmc2, Pgs1, Phactr1, Phactr2, Phactr3, Phactr4, Phax, Phb1, Phb2, Phc3, Pheta1, Pheta2, Phf1, Phf12, Phf13, Phf14, Phf19, Phf2, Phf20, Phf20l1,
Phf21a, Phf21b, Phf24, Phf3, Phf5a, Phf6, Phf7, Phf8, Phip, Phka1, Phka2, Phkb, Phkg1, Phlda1, Phlda3, Phldb1, Phldb2, Phldb3, Phlpp1, Phlpp2, Phospho1, Phospho2, Phox2a, Phrf1, Phtf2,
Phxr2, Phyh, Phyhd1, Phyhip, Phyhipl, Phykpl, Pi16, Pi4k2a, Pi4ka, Pianp, Pias1, Pias2, Pias3, Pias4, Picalm, Pick1, Pid1, Pidd1, Pierce2, Piezo1, Piezo2, Pif1, Piga, Pigb, Pigc,
Pigf, Pigg, Pigh, Pigk, Pigl, Pigm, Pign, Pigo, Pigq, Pigs, Pigt, Pigu, Pigv, Pigw, Pigx, Pigz, Pih1d1, Pih1d2, Pik3ap1, Pik3c2a, Pik3c2b, Pik3c3, Pik3ca, Pik3cb, Pik3cd,
Pik3ip1, Pik3r1, Pik3r2, Pik3r3, Pik3r4, Pik3r5, Pik3r6, Pikfyve, Pim2, Pim3, Pimreg, Pin1, Pin4, Pinlyp, Pinx1, Pip4k2a, Pip4k2b, Pip4p1, Pip5k1b, Pip5k1c, Pip5kl1, Pipox, Pir, Pisd, Pithd1,
Pitpna, Pitpnb, Pitpnc1, Pitpnm2, Pitpnm3, Pitrm1, Pitx1, Pitx2, Pitx3, Piwil1, Piwil2, Piwil4, Pja1, Pja2, Pjvk, Pkd1, Pkd1l2, Pkd2, Pkd2l2, Pkdcc, Pkdrej, Pkhd1l1, Pkia, Pkib, Pkig,
Pkn1, Pkn2, Pkn3, Pknox1, Pknox2, Pkp1, Pkp2, Pkp3, Pkp4, Pla2g10, Pla2g12a, Pla2g12b, Pla2g15, Pla2g2c, Pla2g3, Pla2g4b, Pla2g4e, Pla2g4f, Pla2g5, Pla2g6, Pla2g7, Pla2r1, Plaa, Plaat1, Plaat5,
Plac1, Plac8, Plagl1, Plagl2, Plat, Plau, Plb1, Plbd1, Plcb1, Plcb2, Plcb4, Plcd1, Plcd3, Plce1, Plcg1, Plch2, Plcl2, Plcxd1, Plcxd2, Plcxd3, Pld3, Pld5, Pld6, Plec, Plek,
Plek2, Plekha1, Plekha2, Plekha4, Plekha6, Plekha7, Plekha8, Plekhb1, Plekhb2, Plekhd1, Plekhf1, Plekhf2, Plekhg1, Plekhg3, Plekhg4, Plekhg5, Plekhg6, Plekhh1, Plekhh3, Plekhj1, Plekhm1, Plekhm2, Plekhm3, Plekho1, Plekho2,
Plet1, Plgrkt, Plin1, Plin2, Plin3, Plin5, Plk1, Plk2, Plk3, Plk5, Pllp, Plod2, Plod3, Plp2, Plpbp, Plpp1, Plpp4, Plpp5, Plpp6, Plpp7, Plppr1, Plppr2, Plppr3, Plppr4, Plppr5,
Pls1, Pls3, Plscr1, Plscr3, Pltp, Plvap, Plxna1, Plxna2, Plxna3, Plxnb1, Plxnb2, Plxnb3, Plxnd1, Pm20d2, Pmel, Pmepa1, Pml, Pmm1, Pmm2, Pmp22, Pmpca, Pmpcb, Pms2, Pmvk, Pnck,
Pnisr, Pnkd, Pnldc1, Pnliprp2, Pnma2, Pnma8a, Pnma8b, Pnmt, Pnn, Pno1, Pnoc, Pnp, Pnpla2, Pnpla3, Pnpla5, Pnpla6, Pnpla7, Pnpla8, Pnpo, Pnpt1, Pnrc1, Pnrc2, Poc1a, Poc1b, Poc5,
Podn, Podnl1, Podxl, Podxl2, Pofut1, Pofut2, Pofut4, Pogk, Poglut1, Poglut2, Pogz, Pola1, Pola2, Polb, Pold1, Pold2, Pold3, Poldip2, Pole, Pole3, Polg, Polg2, Polh, Polk, Poll,
Polm, Poln, Polr1a, Polr1b, Polr1d, Polr1e, Polr1g, Polr2a, Polr2b, Polr2d, Polr2e, Polr2f, Polr2g, Polr2h, Polr2i, Polr2j, Polr2k, Polr2l, Polr2m, Polr3a, Polr3b, Polr3c, Polr3d, Polr3e, Polr3f,
Polr3g, Polr3gl, Polr3k, Polrmt, Pom121, Pom121l2, Pomc, Pomgnt1, Pomgnt2, Pomk, Pomp, Pomt1, Pomt2, Pon1, Pon2, Pon3, Pop1, Pop5, Pop7, Popdc1, Popdc2, Por, Porcn, Pot1a, Pou2af1,
Pou2af3, Pou2f1, Pou2f2, Pou3f2, Pou3f3, Pou4f2, Pou4f3, Pou5f2, Pou6f1, Pou6f2, Ppa2, Ppan, Ppara, Ppargc1b, Ppat, Ppcdc, Ppcs, Ppdpf, Ppef2, Ppfia1, Ppfia2, Ppfia3, Ppfibp2, Pphln1, Ppic,
Ppid, Ppie, Ppif, Ppig, Ppih, Ppil1, Ppil2, Ppil3, Ppil4, Ppil6, Ppip5k1, Ppip5k2, Ppl, Ppm1a, Ppm1b, Ppm1d, Ppm1f, Ppm1g, Ppm1h, Ppm1k, Ppm1l, Ppm1m, Ppme1, Ppp1cb, Ppp1cc,
Ppp1r12a, Ppp1r12b, Ppp1r12c, Ppp1r13b, Ppp1r13l, Ppp1r14b, Ppp1r14bl, Ppp1r15a, Ppp1r15b, Ppp1r16a, Ppp1r16b, Ppp1r1a, Ppp1r1b, Ppp1r2, Ppp1r21, Ppp1r26, Ppp1r35, Ppp1r36dn, Ppp1r3b, Ppp1r3c, Ppp1r3d, Ppp1r3e, Ppp1r3f, Ppp1r3g, Ppp1r42,
Ppp1r7, Ppp1r8, Ppp1r9a, Ppp1r9b, Ppp2ca, Ppp2cb, Ppp2r1a, Ppp2r1b, Ppp2r2b, Ppp2r2c, Ppp2r2d, Ppp2r3a, Ppp2r3d, Ppp2r5a, Ppp2r5e, Ppp3ca, Ppp3cc, Ppp3r2, Ppp4c, Ppp4r1, Ppp4r2, Ppp4r3a, Ppp4r4, Ppp5c, Ppp6r1,
Ppp6r3, Pprc1, Ppt1, Pptc7, Pqbp1, Pradc1, Prag1, Prc1, Prcd, Prcp, Prdm1, Prdm10, Prdm11, Prdm12, Prdm13, Prdm14, Prdm15, Prdm16, Prdm2, Prdm4, Prdm5, Prdm6, Prdm8, Prdm9, Prdx1,
Prdx3, Prdx4, Prdx5, Prdx6, Preb, Prelid1, Prelid3a, Prelid3b, Prep, Prepl, Prex1, Prex2, Prf1, Prickle1, Prickle2, Prickle3, Prickle4, Prim1, Prim2, Prima1, Primpol, Prkaa1, Prkaa2, Prkab1, Prkab2,
Prkaca, Prkacb, Prkag1, Prkag2, Prkag3, Prkar1a, Prkar1b, Prkar2a, Prkar2b, Prkca, Prkcb, Prkcd, Prkce, Prkch, Prkci, Prkcq, Prkcsh, Prkcz, Prkd1, Prkd2, Prkd3, Prkdc, Prkg1, Prkg2, Prkn,
Prkra, Prkrip1, Prkx, Prlr, Prm1, Prm2, Prm3, Prmt2, Prmt3, Prmt5, Prmt7, Prmt8, Prmt9, Prn, Prnd, Prnp, Prob1, Proc, Proca1, Procr, Prodh2, Prok2, Prokr1, Prokr2, Prom2,
Prop1, Prorp, Prorsd1, Pros1, Proser1, Proser2, Proser3, Prox1, Prox2, Proz, Prpf19, Prpf3, Prpf31, Prpf38a, Prpf38b, Prpf39, Prpf4, Prpf40a, Prpf40b, Prpf6, Prpf8, Prph, Prps1l3, Prps2, Prpsap1,
Prpsap2, Prr13, Prr14, Prr15, Prr16, Prr18, Prr19, Prr22, Prr23a1, Prr23a2, Prr23a3, Prr29, Prr3, Prr33, Prr36, Prr5, Prr5l, Prr7, Prrc1, Prrc2b, Prrc2c, Prrg1, Prrg2, Prrg4, Prrt1b,
Prrt2, Prrt3, Prrt4, Prrx1, Prss12, Prss16, Prss21, Prss23, Prss27, Prss32, Prss35, Prss36, Prss39, Prss40, Prss41, Prss42, Prss43, Prss44, Prss46, Prss47, Prss48, Prss50, Prss51, Prss52, Prss53,
Prss54, Prss55, Prss57, Prtg, Prtn3, Prune1, Prune2, Prx, Prxl2a, Prxl2b, Prxl2c, Psat1, Psd, Psd2, Psd3, Psd4, Psen1, Psen2, Psip1, Pskh1, Psma1, Psma3, Psma5, Psma6, Psma7,
Psma8, Psmb3, Psmb4, Psmb5, Psmb7, Psmc1, Psmc2, Psmc3, Psmc4, Psmc5, Psmd1, Psmd11, Psmd12, Psmd13, Psmd2, Psmd3, Psmd4, Psmd5, Psmd6, Psmd8, Psmd9, Psme1, Psme2, Psme3, Psme3ip1,
Psme4, Psmf1, Psmg2, Psmg3, Psmg4, Pspc1, Psph, Psrc1, Pstpip1, Pstpip2, Ptafr, Ptbp1, Ptbp2, Ptbp3, Ptcd2, Ptcd3, Ptch1, Ptch2, Ptchd1, Ptchd1as, Ptchd3, Ptdss2, Pten, Pter, Ptgdr,
Ptger1, Ptger4, Ptges, Ptges2, Ptges3l, Ptgr2, Ptgr3, Ptgs2, Pth1r, Pth2r, Ptk2, Ptk2b, Ptk7, Ptma, Ptms, Ptov1, Ptp4a1, Ptp4a3, Ptpa, Ptpdc1, Ptpn11, Ptpn12, Ptpn13, Ptpn14, Ptpn20,
Ptpn21, Ptpn23, Ptpn3, Ptpn4, Ptpn5, Ptpn6, Ptpn7, Ptpn9, Ptpra, Ptprd, Ptpre, Ptprf, Ptprg, Ptprj, Ptprk, Ptprm, Ptprn, Ptpro, Ptprr, Ptprt, Ptpru, Ptprz1, Ptrh1, Ptrh2, Pts,
Pttg1, Pttg1ip, Pum2, Pum3, Pura, Purb, Purg, Pus1, Pus10, Pus3, Pus7, Pus7l, Pusl1, Pvalb, Pvr, Pwp2, Pwwp2a, Pwwp2b, Pwwp3a, Pwwp3b, Pxdc1, Pxk, Pxmp2, Pxmp4, Pxn,
Pxylp1, Pycr1, Pycr2, Pygb, Pygl, Pygo1, Pygo2, Pym1, Pyroxd1, Pyroxd2, Pyy, Qars1, Qdpr, Qki, Qng1, Qprt, Qrfp, Qrfpr, Qrfprl, Qrich1, Qrich2, Qrsl1, Qser1, Qsox1, Qsox2,
Qtgal, Qtman, Qtrt1, Qtrt2, R3hcc1, R3hcc1l, R3hdm2, R3hdm4, Rab10, Rab11a, Rab11fip2, Rab11fip3, Rab11fip4, Rab11fip5, Rab12, Rab13, Rab14, Rab15, Rab17, Rab18, Rab19, Rab1a, Rab1b, Rab21, Rab23,
Rab25, Rab26, Rab27a, Rab27b, Rab29, Rab2b, Rab30, Rab32, Rab34, Rab35, Rab36, Rab37, Rab38, Rab39b, Rab3a, Rab3b, Rab3c, Rab3d, Rab3gap1, Rab3gap2, Rab3il1, Rab3ip, Rab40b, Rab40c, Rab43,
Rab4a, Rab4b, Rab5b, Rab5if, Rab6a, Rab7, Rab8a, Rab8b, Rab9, Rabac1, Rabep2, Rabepk, Rabgap1, Rabgap1l, Rabgef1, Rabggta, Rabggtb, Rabl2, Rabl3, Rac1, Rac2, Rac3, Racgap1, Rack1, Rad1,
Rad18, Rad21, Rad23a, Rad50, Rad51ap1, Rad51ap2, Rad51b, Rad51c, Rad51d, Rad52, Rad54b, Rad54l, Rad54l2, Rad9b, Radil, Rae1, Raet1e, Raf1, Rai1, Rai14, Rai2, Rala, Ralb, Ralbp1, Ralgapa1,
Ralgapa2, Ralgapb, Ralgds, Ralgps1, Ralgps2, Raly, Ramp1, Ramp2, Ramp3, Ran, Ranbp17, Ranbp3, Ranbp3l, Ranbp6, Ranbp9, Rangrf, Rap1b, Rap1gap, Rap1gap2, Rap1gds1, Rap2a, Rapgef1, Rapgef2, Rapgef3, Rapgef4,
Rapgef6, Rapgefl1, Raph1, Rapsn, Rara, Rarb, Rarg, Rarres1, Rarres2, Rars1, Rars2, Rasa1, Rasa2, Rasa3, Rasa4, Rasal1, Rasal2, Rasal3, Rasd1, Rasd2, Rasef, Rasgef1a, Rasgef1b, Rasgef1c, Rasgrf1,
Rasgrf2, Rasgrp1, Rasgrp2, Rasgrp3, Rasip1, Rasl10a, Rasl10b, Rasl11a, Rasl11b, Rasl12, Rasl2-9, Rassf1, Rassf10, Rassf2, Rassf3, Rassf4, Rassf5, Rassf6, Rassf7, Rassf8, Raver2, Rax, Rb1, Rb1cc1, Rbbp5,
Rbbp6, Rbbp8nl, Rbbp9, Rbck1, Rbfox2, Rbfox3, Rbis, Rbks, Rbl1, Rbl2, Rbm10, Rbm12, Rbm12b1, Rbm12b2, Rbm15, Rbm15b, Rbm17, Rbm18, Rbm19, Rbm20, Rbm22, Rbm24, Rbm25, Rbm26, Rbm27,
Rbm28, Rbm33, Rbm34, Rbm38, Rbm4, Rbm42, Rbm43, Rbm44, Rbm46, Rbm47, Rbm48, Rbm4b, Rbm5, Rbm6, Rbm7, Rbm8a, Rbms1, Rbms3, Rbmx, Rbmx2, Rbmxl1, Rbmxl2, Rbp4, Rbpj, Rbpjl,
Rbpms, Rbpms2, Rbsn, Rbx1, Rc3h1, Rc3h2, Rcan1, Rcan2, Rcan3, Rcbtb1, Rcbtb2, Rcc1, Rcc1l, Rcc2, Rccd1, Rce1, Rchy1, Rcn2, Rcn3, Rcor2, Rcsd1, Rcvrn, Rd3, Rdh10, Rdh11,
Rdh13, Rdh5, Rdh8, Rdm1, Rec114, Rec8, Reck, Recql, Recql4, Recql5, Reep1, Reep2, Reep3, Reep4, Rela, Relb, Relch, Rell2, Reln, Relt, Rem2, Renbp, Repin1, Reps1, Reps2,
Rer1, Rerg, Resp18, Rest, Retreg1, Retreg2, Retreg3, Retsat, Rev1, Rexo1, Rexo2, Rexo4, Rexo5, Rfc1, Rfc2, Rfc3, Rfc4, Rfc5, Rfesd, Rffl, Rfk, Rflna, Rflnb, Rfng, Rft1,
Rftn1, Rfwd3, Rfx1, Rfx2, Rfx3, Rfx5, Rfx6, Rfx7, Rfx8, Rfxank, Rfxap, Rgl1, Rgma, Rgmb, Rgp1, Rgs10, Rgs11, Rgs12, Rgs14, Rgs16, Rgs2, Rgs20, Rgs22, Rgs3, Rgs4,
Rgs6, Rgs7, Rgs8, Rgs9, Rgs9bp, Rgsl1, Rhbdd1, Rhbdd2, Rhbdd3, Rhbdf2, Rhbdl1, Rhbdl2, Rhbg, Rhcg, Rhd, Rheb, Rhebl1, Rhno1, Rhoa, Rhob, Rhobtb1, Rhobtb2, Rhobtb3, Rhoc, Rhod,
Rhof, Rhog, Rhoh, Rhoj, Rhoq, Rhot1, Rhot2, Rhou, Rhox13, Rhpn1, Rhpn2, Ribc1, Ric1, Ric3, Ric8a, Ric8b, Rictor, Rida, Rigi, Riiad1, Rilpl1, Rilpl2, Rimbp2, Rimkla, Rimklb,
Rims1, Rims2, Rims3, Rims4, Rin2, Rin3, Rint1, Riok1, Riok2, Riok3, Riox1, Riox2, Ripk1, Ripk2, Ripk4, Ripor2, Ripor3, Ripply1, Ripply2, Rit1, Rita1, Rlbp1, Rln1, Rln3, Rmc1,
Rmdn1, Rmdn3, Rmi1, Rmi2, Rmnd1, Rmnd5b, Rmp64, Rnase4, Rnaseh1, Rnaseh2a, Rnaseh2b, Rnaseh2c, Rnasel, Rnaset2a, Rnaset2b, Rnd2, Rnd3, Rnf10, Rnf103, Rnf11, Rnf111, Rnf113a1, Rnf114, Rnf115, Rnf121,
Rnf122, Rnf123, Rnf128, Rnf13, Rnf130, Rnf135, Rnf138, Rnf138rt1, Rnf139, Rnf14, Rnf141, Rnf144a, Rnf144b, Rnf145, Rnf146, Rnf149, Rnf152, Rnf157, Rnf166, Rnf168, Rnf169, Rnf17, Rnf170, Rnf181, Rnf182,
Rnf183, Rnf185, Rnf187, Rnf19a, Rnf2, Rnf20, Rnf207, Rnf208, Rnf212, Rnf213, Rnf214, Rnf215, Rnf216, Rnf217, Rnf220, Rnf222, Rnf225, Rnf227, Rnf24, Rnf25, Rnf26rt, Rnf31, Rnf32, Rnf34, Rnf38,
Rnf4, Rnf40, Rnf44, Rnf6, Rnf7, Rnf7l, Rnf8, Rnft1, Rnft2, Rngtt, Rnh1, Rnls, Rnmt, Rnpc3, Rnpep, Rnpepl1, Ro60, Robo1, Robo2, Robo3, Robo4, Rock1, Rock2, Rogdi, Rom1,
Romo1, Ropn1, Ropn1l, Ror1, Ror2, Rora, Rorb, Rorc, Rp2, RP23-233O1.1, Rpa1, Rpap1, Rpap2, Rpap3, Rpf1, Rpgr, Rpgrip1, Rph3a, Rph3al, Rpia, Rpl10, Rpl11, Rpl13, Rpl13a, Rpl14,
Rpl15, Rpl17, Rpl18, Rpl18a, Rpl21, Rpl22, Rpl22l1, Rpl23, Rpl24, Rpl26, Rpl27, Rpl27a, Rpl3, Rpl35, Rpl35a, Rpl36, Rpl36a, Rpl37, Rpl39, Rpl39l, Rpl3l, Rpl4, Rpl41, Rpl6, Rpl7,
Rpl7a, Rplp0, Rplp2, Rpn1, Rpn2, Rpp25l, Rpp38, Rprd1a, Rprd2, Rprm, Rps13, Rps14, Rps15, Rps15a, Rps16, Rps17, Rps19, Rps19bp1, Rps20, Rps23, Rps23rg1, Rps24, Rps27, Rps27l, Rps3,
Rps3a1, Rps4x, Rps5, Rps6ka1, Rps6ka2, Rps6ka3, Rps6ka4, Rps6ka5, Rps6ka6, Rps6kb1, Rps6kc1, Rps6kl1, Rps8, Rps9, Rptor, Rpusd1, Rpusd2, Rpusd4, Rrad, Rragb, Rragd, Rras, Rras2, Rrbp1, Rreb1,
Rrh, Rrm1, Rrm2, Rrm2b, Rrn3, Rrp1, Rrp15, Rrp1b, Rrp36, Rrp7a, Rrp8, Rrp9, Rsad1, Rsad2, Rsf1, Rsl24d1, Rsph1, Rsph10b, Rsph14, Rsph3a, Rsph4a, Rsph6a, Rspo1, Rspo2, Rspo3,
Rspo4, Rspry1, Rsrc1, Rtca, Rtcb, Rtel1, Rtf1, Rtf2, Rtkn, Rtkn2, Rtl4, Rtl5, Rtl6, Rtl8b, Rtl8c, Rtn1, Rtn2, Rtn3, Rtn4, Rtn4ip1, Rtn4rl2, Rtp2, Rtp3, Rtraf, Rttn,
Rubcn, Rubcnl, Rufy1, Rufy2, Rufy3, Rufy4, Rundc1, Rundc3a, Rundc3b, Runx1t1, Runx2, Rusc1, Rusc2, Rusf1, Ruvbl2, Rwdd1, Rwdd2a, Rwdd2b, Rwdd3, Rwdd4a, Rxfp2, Rxfp3, Rxra, Rxrg, Rxylt1,
Ryk, Ryr1, Ryr2, Ryr3, S100a1, S100a10, S100a11, S100a16, S100a2, S100a3, S100a4, S100a6, S100z, S1pr2, S1pr3, S1pr5, Saal1, Sac3d1, Sack1a, Sack1b, Sack1c, Sack1d, Sack1e, Sacm1l, Sacs,
Sae1, Safb, Safb2, Sall3, Sall4, Samd1, Samd10, Samd11, Samd12, Samd13, Samd14, Samd15, Samd4, Samd5, Samd7, Samd8, Samhd1, Samm50, Samtor, Sanbr, Sap25, Sap30, Sap30bp, Sap30l, Sapcd2,
Sar1a, Sar1b, Saraf, Sardh, Sarm1, Sarnp, Sars2, Sart3, Sash1, Sass6, Sat1, Satb1, Satb2, Sav1, Saxo1, Saxo2, Saxo4, Saysd1, Sbds, Sbf1, Sbf2, Sbk1, Sbk2, Sbno2, Sbpl,
Sbsn, Sbspon, Sc5d, Scaf1, Scaf4, Scai, Scamp3, Scamp4, Scamp5, Scand1, Scap, Scara3, Scara5, Scarb1, Scarb2, Sccpdh, Scd1, Scd3, Scd4, Scel, Scfd1, Scfd2, Scg2, Scg3, Scg5,
Scgb1c1, Scgb3a1, Scgn, Schip1, Scin, Sclt1, Scmh1, Scml2, Scml4, Scn10a, Scn1a, Scn1b, Scn2a, Scn3b, Scn4b, Scn5a, Scn8a, Scn9a, Scnm1, Scnn1a, Scnn1b, Scnn1g, Sco1, Scoc, Scp2,
Scpep1, Scrib, Scrn1, Scrn2, Scrn3, Scrt2, Sct, Sctr, Scube1, Scube2, Scx, Sdad1, Sdc1, Sdc2, Sdc4, Sdcbp, Sdcbp2, Sdccag8, Sde2, Sdf2, Sdf2l1, Sdf4, Sdha, Sdhaf3, Sdhaf4,
Sdhc, Sdhd, Sdk1, Sdk2, Sdr42e1, Sds, Sdsl, Sebox, Sec11a, Sec11c, Sec13, Sec14l2, Sec14l3, Sec14l4, Sec14l5, Sec16a, Sec16b, Sec22a, Sec22b, Sec22c, Sec23a, Sec23b, Sec24a, Sec24b, Sec24d,
Sec31a, Sec31b, Sec61a1, Sec61a2, Sec61b, Sec61g, Sec62, Secisbp2, Secisbp2l, Sectm1b, Seh1l, Sel1l, Sel1l2, Sel1l3, Selenbp1, Selenof, Selenoi, Selenok, Selenoo, Selenos, Selenot, Selenow, Selp, Selplg, Sem1,
Sema3a, Sema3b, Sema3c, Sema3d, Sema3e, Sema3f, Sema3g, Sema4a, Sema4b, Sema4c, Sema4d, Sema4g, Sema5a, Sema5b, Sema6a, Sema6b, Sema6c, Sema6d, Senp1, Senp2, Senp3, Senp5, Senp6, Senp7, Senp8,
Sephs1, Sephs2, Sepsecs, Septin1, Septin11, Septin12, Septin2, Septin3, Septin6, Septin7, Septin8, Septin9, Serac1, Serbp1, Sergef, Serhl, Serinc1, Serinc4, Serp1, Serp2, Serpina9, Serpinb1c, Serpinb5, Serpinb6a, Serpinb6b

Transcription factor: Utf1 (undifferentiated embryonic cell transcription factor 1)
